# D-loop DNA binding

Organism: Bos taurus
Source: Gene Ontology annotations
Aspect: molecular function
Evidence codes: IEA electronic annotation

Binding to a DNA D-loop. A D-loop is a three-stranded DNA structure formed by the invasion of a single DNA strand that base pairs with one strand of duplex DNA, while the rest of the double-stranded DNA does not unwind.

Genes annotated directly (1):
- RAD51AP1 (RAD51 associated protein 1): enables, IEA

Further genes annotated to more specific terms (4):
- RECQL4 (RecQ like helicase 4)
- POT1 (protection of telomeres 1)
- BLM (BLM RecQ like helicase)
- WRN (WRN RecQ like helicase)

Identifier: GO:0062037
Synonyms: DNA displacement loop binding
Parent terms: is a DNA secondary structure binding
Child terms with annotated genes: telomeric D-loop binding (4)
